Organism: Xenopus laevis
Source: Alliance of Genome Resources disease annotations
Evidence codes: IEA electronic annotation

Associated genes (5):
- ido2.L (indoleamine 2,3-dioxygenase 2 L homeolog): marker via orthology, IEA based on IDO1 (Hsa)
- tgfb1.L (transforming growth factor beta 1 L homeolog): marker via orthology, IEA based on TGFB1 (Hsa)
- tgfb1.S (transforming growth factor beta 1 S homeolog): marker via orthology, IEA based on TGFB1 (Hsa)
- foxp3.L (forkhead box P3 L homeolog): marker via orthology, IEA based on FOXP3 (Hsa)
- foxp3.S (forkhead box P3 S homeolog): marker via orthology, IEA based on FOXP3 (Hsa)

Further genes annotated to more specific terms (8):
col1a1.L col1a1.S cxcl8a.L cxcl8a.S il10.L il10.S tnf.L tnf.S

Disease: chlamydia
A commensal bacterial infectious disease that is caused by Chlamydia trachomatis.
Identifier: DOID:11263
Synonyms: Chlamydia Infection; chlamydia infections; chlamydial disease; chlamydial Infection; chlamydia trachomatis infectious disease
Parent terms: is a commensal bacterial infectious disease; is a Bacterial Sexually Transmitted Diseases; is a Chlamydiaceae Infections
Child terms with annotated genes: trachoma (8)
